DNA-directed RNA polymerase II, holoenzyme (GO:0016591)
Drosophila melanogaster, FlyEnrichr library GO Cellular Component 2018

Set type: genes annotated to a Gene Ontology cellular component

Genes (80):
CG3347, skd, MED18, Polr2L, Polr2D, MED7, Polr2J, Ctr9, caz, CycH, Gas41, kto, mrn, Polr2A, CG9899, can, mia, Ssl1, CG17440, Xpd, Taf1, TfIIEbeta, sa, hyx, Rtf1,
MED31, tplus3b, Taf13, CG6220, Mat1, Taf10b, nht, MED17, Cdk7, Tfb5, Taf11, Tfb4, Taf5, Polr2C, Polr2I, Tbp, Polr2B, Polr2F, Polr2E, Taf8, Taf7, TfIIFalpha, tplus3a, MED8, Spt3,
MED26, Taf12, atms, Taf6, Taf2, Taf3, Polr2H, TfIIEalpha, Tfb1, TfIIA-S-2, Taf10, ear, MED14, Cfp1, TfIIA-S, uri, hay, CG12674, Taf12L, Polr2K, Fcp1, MED6, MED4, TfIIA-L, Polr2G,
Taf9, Trf, Taf4, Trf2, TfIIFbeta
